Organism: Arabidopsis thaliana
Source: Gene Ontology annotations
Aspect: biological process
Evidence codes: IBA biological aspect of ancestor; IGI genetic interaction; IMP mutant phenotype; ISS sequence or structural similarity

Genes annotated directly (6):
- LCV2 (uncharacterized protein): acts upstream of or within, ISS PMID:12668628
- ABCG11 (white-brown complex-like protein): acts upstream of or within, IGI with ABCG14, ABCG9 PMID:24112720
- ABCG14 (ATP-binding cassette 14): acts upstream of or within, IGI with ABCG11, ABCG9 PMID:24112720; IGI with ABCG9 PMID:24112720
- COV1 (CONTINUOUS VASCULAR RING protein (DUF502)): acts upstream of or within, IMP PMID:12668628 | involved in, IBA
- ABCG9 (ABC-2 type transporter family protein): acts upstream of or within, IGI with ABCG11, ABCG14 PMID:24112720; IGI with ABCG14 PMID:24112720
- LCV1 (uncharacterized protein): involved in, IBA

GO term: stem vascular tissue pattern formation
Vascular tissue pattern formation as it occurs in the stem of vascular plants.
Identifier: GO:0010222
Parent terms: is a xylem and phloem pattern formation
